Organism: Danio rerio
Source: Alliance of Genome Resources disease annotations
Evidence codes: IEA electronic annotation

Associated genes (1):
- scn1lab (sodium channel, voltage-gated, type I like, alpha b): implicated via orthology, IEA based on SCN3A (Hsa)

Disease: developmental and epileptic encephalopathy 62
A developmental and epileptic encephalopathy characterized by onset of refractory seizures in the first weeks or months of life, severe to profound developmental delay, hypotonia, and impaired motor and cognitive development that has material basis in heterozygous mutation in the SCN3A gene on chromosome 2q24.
Identifier: DOID:0080420
Synonyms: DEE62; early infantile epileptic encephalopathy 62; EIEE62; SCN3A-RELATED NEURODEVELOPMENTAL DISORDER
Parent terms: is a early infantile epileptic encephalopathy; is a autosomal dominant disease; is a developmental and epileptic encephalopathy
